# Stem cells, Milk

Organism: Homo sapiens
Source: singleCellBase
Tissue: Milk

Markers, PMID 33216249 (3):
- SSEA4
- TRA-1-60
- TRA-1-6081

Papers: Single Cell RNA Sequencing of Human Milk-Derived Cells Reveals Sub-Populations of Mammary Epithelial Cells with Molecular Signatures of Progenitor and Mature States:a Novel, Non-invasive Framework for Investigating Human Lactation Physiology
